# RNA polymerase II transcription factor complex (GO:0090575)

Organism: Caenorhabditis elegans
Source: WormEnrichr library GO Cellular Component GeneRIF Predicted zscore
Set type: genes predicted for the term from their co-expression with genes already linked to it

Genes (200):
ZK154.5, attf-4, unc-84, set-16, spat-3, madd-2, swan-1, zag-1, aly-3, cec-5, panl-3, K09F5.6, lin-66, swsn-4, dpy-21, ddr-2, toe-4, pqn-41, alr-1, cec-8, crb-1, rho-1, K10C3.4, F08G2.7, amx-1,
chdp-1, ddx-17, F46H5.4, F48F7.6, nsy-1, cdc-25.2, epg-7, sax-3, F33H2.3, ldb-1, C07D10.5, efn-4, bra-1, ain-2, ced-11, C52B9.8, igcm-3, hrpr-1, ztf-29, ztf-6, mep-1, sdc-1, gogo-1, coh-1, sli-1,
peli-1, nrde-3, tam-1, ZK1053.4, myrf-2, chd-7, pqn-65, C17E4.20, nlr-1, ogt-1, unc-34, fbxc-51, dlg-1, ztf-11, C35E7.5, ptp-3, dpy-27, lron-11, F28H6.4, arrd-4, miz-1, mig-38, cbp-1, zoo-1, egl-27,
mec-8, egrh-1, cdl-1, bet-2, spc-1, attf-2, mcd-1, jmjd-2, Y43F8C.3, mig-10, lin-17, nono-1, dpy-22, sex-1, pkn-1, ebax-1, let-526, eya-1, vang-1, T09B4.5, elks-1, swsn-7, baz-2, sma-9, inx-3,
hrg-13, asd-1, let-413, K11G12.6, set-26, zen-4, nurf-1, aly-1, jmjd-3.2, C16E9.2, Y59C2A.3, sea-2, F44F1.6, F53B3.5, inso-1, sop-2, abl-1, cya-1, dip-2, F47G4.4, vab-15, cam-1, nhr-46, kpc-1, cls-3,
xpo-1, C01G6.3, ntl-2.1, die-1, dpy-23, ubc-3, F54D5.5, wnk-1, src-1, scd-1, sup-26, F31A3.5, R04E5.8, unc-37, hlh-2, tba-1, tlk-1, jac-1, hpk-1, mbk-1, smk-1, atg-2, pqe-1, mcm-7, ham-3,
K12H6.6, cdk-4, Y53G8AM.8, chd-3, magi-1, lin-15B, sam-10, hmg-11, mtm-3, plx-2, fust-1, swsn-1, sdn-1, F16B12.6, unc-51, F54C8.6, EEED8.15, citk-1, alg-2, utx-1, daf-1, Y39G10AR.11, pqn-15, C39B5.2, pcn-1,
elt-1, epg-2, nhl-3, cnt-2, gei-8, unc-73, fmil-1, gpb-1, epg-6, hel-1, daf-3, cfz-2, K09E9.3, ten-1, taf-3, gei-4, mab-20, aat-3, cht-1, grdn-1, pbrm-1, cdh-4, htz-1, rga-9, pqn-39
